Decreased sweating due to autonomic dysfunction
Homo sapiens, Human Phenotype Ontology gene annotations

Identifier: HP:0007480
Parent terms: is a Hypohidrosis

Genes with this phenotype in their diseases (1):
- LMNB1 (lamin B1): Adult-onset autosomal dominant leukodystrophy (ORPHA:99027, occasional)
